Organism: Rattus norvegicus
Source: Alliance of Genome Resources disease annotations
Evidence codes: IEA electronic annotation

Associated genes (1):
- Mogs (mannosyl-oligosaccharide glucosidase): implicated via orthology, IEA based on CWH41 (Sce), MOGS (Hsa)

Disease: congenital disorder of glycosylation type IIb
A congenital disorder of glycosylation type II that has material basis in an autosomal recessive mutation of the MOGS gene on chromosome 2p13.1.
Identifier: DOID:0070254
Synonyms: CDG2B; CDG IIB; CDGIIB; congenital disorder of glycosylation type 2B; glucosidase I deficiency; MOGS-CONGENITAL DISORDER OF GLYCOSYLATION
Parent terms: is a congenital disorder of glycosylation type II; is a autosomal recessive disease
